# peptide-methionine (R)-S-oxide reductase activity

Organism: Sus scrofa
Source: Gene Ontology annotations
Aspect: molecular function
Evidence codes: IBA biological aspect of ancestor; IEA electronic annotation; ISS sequence or structural similarity

Catalysis of the reaction: L-methionyl-[protein] + [thioredoxin]-disulfide + H2O = L-methionyl-(R)-S-oxide-[protein] + [thioredoxin]-dithiol.

Genes annotated directly (3):
- MSRB1 (methionine sulfoxide reductase B1): enables, IEA; ISS
- MSRB2 (methionine sulfoxide reductase B2): enables, IEA; IBA
- MSRB3 (methionine sulfoxide reductase B3): enables, IEA; IBA

Identifier: GO:0033743
Synonyms: protein-methionine-R-oxide reductase activity
Parent terms: is a oxidoreductase activity, acting on a sulfur group of donors, disulfide as acceptor; is a catalytic activity, acting on a protein
